# Autosomal dominant polycystic kidney disease

Organism: Homo sapiens
Source: Orphanet rare diseases and associated genes

A rare, genetic, renal tubular disease characterized by progressive outgrowths of fluid-filled cysts from the renal epithelium, which can manifest with hematuria, urinary tract infections, hypertension, and abdominal or flank pain. The slowly progressive loss of kidney function may evolve to end stage kidney disease (ESKD).

Associated genes (9):
- ALG5 (ALG5 dolichyl-phosphate beta-glucosyltransferase): disease-causing germline mutation(s), PMID:35896117
- ALG9 (ALG9 alpha-1,2-mannosyltransferase): disease-causing germline mutation(s) (loss of function), PMID:31395617
- BICC1 (BicC family RNA binding protein 1): candidate gene tested, (not yet assessed) PMID:21922595
- DNAJB11 (DnaJ heat shock protein family (Hsp40) member B11): disease-causing germline mutation(s) (loss of function), PMID:29706351
- GANAB (glucosidase II alpha subunit): disease-causing germline mutation(s), PMID:27259053
- IFT140 (intraflagellar transport 140): disease-causing germline mutation(s) (loss of function), PMID:34890546
- NEK8 (NIMA related kinase 8): disease-causing germline mutation(s), PMID:37598857
- PKD1 (polycystin 1, transient receptor potential channel interacting): disease-causing germline mutation(s), PMID:20301424
- PKD2 (polycystin 2, transient receptor potential cation channel): disease-causing germline mutation(s), PMID:20301424

Identifier: ORPHA:730
Parent terms: is a Genetic cystic renal disease; is a Rare genetic disorder with obstructive azoospermia; is a Renal ciliopathy; is a Rare disorder with obstructive azoospermia; is a Rare disorder potentially indicated for kidney transplant
